organofluorine metabolic process
Canis lupus familiaris, Gene Ontology annotations

The chemical reactions and pathways involving organofluorine compounds, as carried out by individual cells.

Identifier: GO:0090346
Parent terms: is a organohalogen metabolic process
Aspect: biological process
Evidence codes: IEA electronic annotation

Genes annotated directly (1):
- POR (cytochrome p450 oxidoreductase): involved in, IEA
